# wound healing, spreading of epidermal cells

Organism: Xenopus tropicalis
Source: Gene Ontology annotations
Aspect: biological process
Evidence codes: IBA biological aspect of ancestor

The migration of an epidermal cell along or through a wound gap that contributes to the reestablishment of a continuous epidermis.

Genes annotated directly (1):
- arhgap24 (Rho GTPase activating protein 24): involved in, IBA

Identifier: GO:0035313
Parent terms: is a wound healing, spreading of cells
